# A-205804

Organism: Homo sapiens
Source: Probes & Drugs

Targets (6):
- RORC (RAR related orphan receptor C): biochemical pActivity 6.85
- ICAM1 (intercellular adhesion molecule 1): cellular pActivity 4.91
- VCAM1 (vascular cell adhesion molecule 1): cellular pActivity 4.43
- MEN1 (menin 1): biochemical pActivity 4.65
- KMT2A (lysine methyltransferase 2A): biochemical pActivity 4.65
- SELE (selectin E): cellular pActivity 4.82
